Therapeutic Target Database, successful target

Drugs by highest clinical status
Approved: Lamotrigine (blocker); Riluzole (blocker); Oxcarbazepine (blocker); Lidocaine (blocker); Tolperisone (modulator); Eslicarbazepine (inhibitor); Lacosamide (inhibitor)
Phase 2: HP-184 (blocker)
Phase 1: Iboctadekin + rituximab (blocker)
Terminated: QX-314 (blocker)
Investigative: SB-221420-A (blocker); PD-32577 (inhibitor)

Function: This protein mediates the voltage-dependent sodium ion permeability of excitable membranes. Assuming opened or closed conformations in response to the voltage difference across the membrane, the protein forms a sodium-selective channel through which sodium ions may pass in accordance with their electrochemical gradient. It is a tetrodotoxin-resistant sodium channel isoform. Also involved, with the contribution of the receptor tyrosine kinase NTRK2, in rapid BDNF-evoked neuronal depolarization.
Class: Voltage-gated ion channel
Synonyms: hNaN; Sodium channel protein type XIsubunit alpha; Sodium channel protein type 11subunit alpha; Sensory neuron sodium channel 2; SNS2; SCN12A; SCN11A; Peripheral nerve sodium channel 5; PN5
Gene: SCN11A
Target: Voltage-gated sodium channel alpha Nav1.9 (SCN11A)
